Set: embryonic cranial skeleton morphogenesis
Species: Homo sapiens
Database: Harmonizome dataset GO Biological Process Annotations 2015
Description: The process in which the anatomical structures of the cranial skeleton are generated and organized during the embryonic phase. (Gene Ontology, GO_0048701)
Link: http://amigo.geneontology.org/amigo/term/GO:0048701
Set type: biological process

Genes (30):
BMP4, DLX2, EIF4A3, FGFR2, GAS1, GNAS, GRHL2, IRX5, MMP14, MMP16, NODAL, PDGFRA, PRRX1, PRRX2, RUNX2, SETD2, SIX1, SIX2, SIX4, SMAD2, SMAD3, TBX1, TBX15, TFAP2A, TGFBR1,
TGFBR2, TWIST1, TWIST2, WDR19, WNT9B
